Organism: Homo sapiens
Source: miEAA, GO Annotations indirect mature

microRNAs (242):
hsa-miR-938, hsa-miR-526b-3p, hsa-miR-8485, hsa-miR-7106-5p, hsa-miR-410-3p, hsa-miR-532-5p, hsa-miR-21-5p, hsa-miR-3652, hsa-miR-122-5p, hsa-miR-454-3p, hsa-miR-146a-5p, hsa-miR-149-3p, hsa-miR-518a-5p, hsa-miR-365a-5p, hsa-miR-422a, hsa-miR-181d-5p, hsa-miR-8052, hsa-miR-15b-5p, hsa-miR-190a-3p, hsa-miR-206, hsa-miR-92a-3p, hsa-miR-6780a-5p, hsa-miR-509-5p, hsa-miR-301b-3p, hsa-miR-466,
hsa-miR-99b-3p, hsa-miR-23b-5p, hsa-miR-377-5p, hsa-miR-6799-5p, hsa-miR-1224-3p, hsa-miR-6747-3p, hsa-miR-615-3p, hsa-miR-4643, hsa-miR-4796-5p, hsa-miR-6878-3p, hsa-miR-6788-5p, hsa-miR-367-5p, hsa-miR-30c-2-3p, hsa-miR-874-3p, hsa-miR-181b-5p, hsa-miR-302c-3p, hsa-miR-3140-5p, hsa-miR-5581-5p, hsa-miR-34c-5p, hsa-miR-302d-3p, hsa-miR-4418, hsa-miR-4423-5p, hsa-miR-7152-5p, hsa-miR-3199, hsa-miR-374b-5p,
hsa-miR-335-5p, hsa-miR-4766-5p, hsa-miR-3160-3p, hsa-miR-520a-3p, hsa-miR-3934-5p, hsa-miR-4495, hsa-miR-5190, hsa-miR-4728-5p, hsa-miR-6727-3p, hsa-miR-144-3p, hsa-miR-372-5p, hsa-miR-4722-3p, hsa-miR-1305, hsa-miR-6503-5p, hsa-miR-106a-5p, hsa-miR-633, hsa-miR-590-5p, hsa-miR-30c-1-3p, hsa-miR-4487, hsa-miR-1304-3p, hsa-miR-365b-5p, hsa-miR-212-5p, hsa-miR-1343-3p, hsa-miR-5693, hsa-miR-548q,
hsa-miR-6744-3p, hsa-miR-887-5p, hsa-miR-4793-5p, hsa-miR-6772-3p, hsa-miR-744-5p, hsa-miR-5011-5p, hsa-miR-574-3p, hsa-miR-640, hsa-miR-195-5p, hsa-miR-6833-3p, hsa-miR-369-3p, hsa-miR-3614-5p, hsa-miR-675-5p, hsa-miR-29b-3p, hsa-miR-4757-5p, hsa-miR-520g-3p, hsa-miR-203a-3p, hsa-miR-6821-3p, hsa-miR-4672, hsa-miR-6883-5p, hsa-miR-378a-3p, hsa-miR-181c-5p, hsa-miR-1468-5p, hsa-miR-486-3p, hsa-miR-6809-3p,
hsa-miR-1184, hsa-miR-939-3p, hsa-miR-4731-5p, hsa-miR-654-3p, hsa-miR-3666, hsa-miR-6852-5p, hsa-miR-5692c, hsa-miR-744-3p, hsa-miR-4448, hsa-miR-15a-5p, hsa-miR-23a-5p, hsa-miR-301a-3p, hsa-miR-7977, hsa-miR-6856-3p, hsa-miR-205-3p, hsa-miR-4796-3p, hsa-miR-4268, hsa-miR-8063, hsa-miR-548s, hsa-miR-211-5p, hsa-miR-130a-3p, hsa-miR-185-5p, hsa-miR-509-3-5p, hsa-miR-483-3p, hsa-miR-519d-3p,
hsa-miR-4427, hsa-miR-20a-5p, hsa-miR-5589-5p, hsa-miR-331-3p, hsa-miR-6514-3p, hsa-miR-6501-5p, hsa-miR-3157-3p, hsa-miR-129-5p, hsa-miR-6886-3p, hsa-miR-26a-5p, hsa-miR-3689a-3p, hsa-miR-1976, hsa-miR-4768-5p, hsa-miR-1273h-5p, hsa-miR-324-3p, hsa-miR-6086, hsa-miR-3924, hsa-miR-133a-3p, hsa-miR-3689b-3p, hsa-miR-1266-3p, hsa-miR-4295, hsa-miR-520b-3p, hsa-miR-150-5p, hsa-miR-603, hsa-miR-558,
hsa-miR-6790-3p, hsa-miR-4297, hsa-miR-5692b, hsa-miR-7156-3p, hsa-miR-764, hsa-miR-484, hsa-miR-16-5p, hsa-miR-4777-3p, hsa-miR-372-3p, hsa-miR-942-5p, hsa-miR-642a-3p, hsa-miR-30b-3p, hsa-miR-19b-3p, hsa-miR-6742-3p, hsa-miR-1248, hsa-miR-20b-5p, hsa-miR-130b-3p, hsa-miR-302b-3p, hsa-miR-378a-5p, hsa-miR-26b-5p, hsa-miR-4763-5p, hsa-miR-6506-5p, hsa-miR-6779-5p, hsa-miR-513a-3p, hsa-miR-106b-5p,
hsa-miR-642b-3p, hsa-miR-616-5p, hsa-miR-3941, hsa-miR-4279, hsa-miR-4527, hsa-miR-4284, hsa-miR-6894-3p, hsa-miR-373-3p, hsa-miR-511-3p, hsa-miR-6873-3p, hsa-miR-504-3p, hsa-miR-186-3p, hsa-miR-3689c, hsa-miR-3074-5p, hsa-miR-6499-3p, hsa-miR-383-3p, hsa-miR-302a-3p, hsa-miR-6741-5p, hsa-miR-4537, hsa-miR-125a-3p, hsa-miR-377-3p, hsa-miR-4746-3p, hsa-miR-1-3p, hsa-miR-520h, hsa-miR-4740-3p,
hsa-miR-362-3p, hsa-miR-3182, hsa-miR-24-3p, hsa-miR-3677-5p, hsa-miR-498-5p, hsa-miR-6778-3p, hsa-miR-4312, hsa-miR-197-3p, hsa-miR-371a-5p, hsa-miR-4430, hsa-miR-2276-3p, hsa-miR-5089-5p, hsa-miR-4772-3p, hsa-miR-26a-1-3p, hsa-miR-93-5p, hsa-miR-6783-3p, hsa-miR-1200, hsa-miR-619-5p, hsa-miR-1277-5p, hsa-miR-520c-3p, hsa-miR-4252, hsa-miR-371b-5p, hsa-miR-223-5p, hsa-miR-302e, hsa-miR-373-5p,
hsa-miR-3926, hsa-miR-1915-5p, hsa-miR-520d-3p, hsa-miR-3135b, hsa-miR-17-5p, hsa-miR-5088-3p, hsa-miR-6813-3p, hsa-miR-512-3p, hsa-miR-133b, hsa-miR-29b-1-5p, hsa-miR-520e-3p, hsa-miR-527, hsa-miR-6785-5p, hsa-miR-329-3p, hsa-miR-181a-5p, hsa-miR-374a-5p, hsa-miR-663a

microRNA set: positive regulation of superoxide anion generation (GO:0032930)
